# MC1R in anti-Inflammatory Signaling

Organism: Homo sapiens
Source: Enrichr library Elsevier Pathway Collection
Set type: genes taking part in a curated pathway
Resource: http://www.transgene.ru/disease-pathways/

Genes (44):
VCAM1, TLR4, MAP2K1, IKBKE, BRAF, MAPK8, MAP2K7, IL1B, CD86, RAPGEF4, TICAM1, IRAK1, IKBKG, RAF1, TNF, IL10, IL2, TICAM2, CD40, NOS2, ELANE, CPE, MAPK14, PCSK2, SELE,
POMC, GNAS, MC1R, TRAF6, MAP2K2, MAPK3, RAPGEF3, MAP2K6, CREM, CXCR1, CXCL8, CD14, IRAK3, MAP3K1, MAPK1, RAP1A, NFKBIA, PCSK1, CREB1
